Organism: Homo sapiens
Source: Enrichr library Rummagene kinases
Set type: gene sets mined from supplementary tables of open-access papers
Resource: https://rummagene.com/

Genes (14):
AKT3 ALS2 ARL6IP6 CENPF CKAP2 CLIP1 DHX9 EPB41L5 FAM111A FST GPSM2 OSBPL3 PATZ1 PDE4A

Set: PMC9627366-CNS-28-2104-s007.docx-0-CDK1 CDK1
Study: PMC9627366
